Cell type: Schwann cell, Muscle
Species: Mus musculus
Database: CellMarker 2.0
Cell Ontology: CL:0002573
Papers: Interstitial Cell Remodeling Promotes Aberrant Adipogenesis in Dystrophic Muscles. Cell reports 2020 (PMID 32375047)
Tissue: Muscle
Condition: normal

Marker genes (2):
- Plp1 (proteolipid protein (myelin) 1): experiment (PMID 32375047)
- Sox10 (SRY (sex determining region Y)-box 10): experiment (PMID 32375047)
